autosomal recessive hypercholesterolemia
Danio rerio, Alliance of Genome Resources disease annotations

A familial hypercholesterolemia that is characterized by very high levels of low-density lipoprotein (LDL) cholesterol (usually above 400 mg/dl) and increased risk of premature atherosclerotic cardiovascular disease, and has material basis in autosomal recessive homozygous mutation in the low density lipoprotein receptor adaptor protein 1 gene (LDLRAP1) on chromosome 1p36.

Identifier: DOID:0090105
Synonyms: ARH; ARH1; ARH2; autosomal recessive hypercholesterolemia 1; autosomal recessive hypercholesterolemia 2; familial autosomal recessive hypercholesterolemia
Parent terms: is a familial hypercholesterolemia
Evidence codes: IEA electronic annotation

Associated genes (2):
- ldlrap1a (low density lipoprotein receptor adaptor protein 1a): implicated via orthology, IEA based on LDLRAP1 (Hsa), Ldlrap1 (Mmu)
- ldlrap1b (low density lipoprotein receptor adaptor protein 1b): implicated via orthology, IEA based on LDLRAP1 (Hsa), Ldlrap1 (Mmu)
